GO term: positive regulation of cap-independent translational initiation
Species: Canis lupus familiaris
Database: Gene Ontology annotations
Description: Any process that activates or increases the frequency, rate or extent of cap-independent translational initiation.
Identifier: GO:1903679
Synonyms: up regulation of cap-independent translational initiation; up-regulation of cap-independent translational initiation; upregulation of cap-independent translational initiation
Parent terms: is a regulation of cap-independent translational initiation; is a positive regulation of cytoplasmic translational initiation
Regulates: positively regulates cap-independent translational initiation
Aspect: biological process
Evidence codes: IEA electronic annotation

Genes annotated directly (2):
- METTL3 (methyltransferase 3, N6-adenosine-methyltransferase complex catalytic subunit): involved in, IEA
- NCK1 (NCK adaptor protein 1): involved in, IEA
